Set: VNN2
Species: Homo sapiens
Database: Enrichr library BioPlex 2017
Set type: proteins that physically interact with the named protein or belong to its complex
Resource: http://bioplex.hms.harvard.edu/

Genes (38):
- ACADVL (acyl-CoA dehydrogenase very long chain)
- ADGRL1 (adhesion G protein-coupled receptor L1)
- ALG8 (ALG8 alpha-1,3-glucosyltransferase)
- APOD (apolipoprotein D)
- ATP2A1 (ATPase sarcoplasmic/endoplasmic reticulum Ca2+ transporting 1)
- CLDND1 (claudin domain containing 1)
- COX18 (cytochrome c oxidase assembly factor COX18)
- CST6 (cystatin E/M)
- CTSV (cathepsin V)
- DNAJC19 (DnaJ heat shock protein family (Hsp40) member C19)
- DPY19L4 (dpy-19 like 4)
- ECEL1 (endothelin converting enzyme like 1)
- FAR2 (fatty acyl-CoA reductase 2)
- FKBP14 (FKBP prolyl isomerase 14)
- FKRP (fukutin related protein)
- FZD3 (frizzled class receptor 3)
- FZD6 (frizzled class receptor 6)
- FZD7 (frizzled class receptor 7)
- GM2A (ganglioside GM2 activator)
- GP1BB (glycoprotein Ib platelet subunit beta)
- GPAA1 (glycosylphosphatidylinositol anchor attachment 1)
- GPM6A (glycoprotein M6A)
- GRAMD1A (GRAM domain containing 1A)
- KLK7 (kallikrein related peptidase 7)
- LMBR1 (limb development membrane protein 1)
- LMF2 (lipase maturation factor 2)
- MIA3 (MIA SH3 domain ER export factor 3)
- NAT14 (N-acetyltransferase 14 (putative))
- PIGS (phosphatidylinositol glycan anchor biosynthesis class S)
- PIGU (phosphatidylinositol glycan anchor biosynthesis class U)
- POMT1 (protein O-mannosyltransferase 1)
- S1PR5 (sphingosine-1-phosphate receptor 5)
- SLC30A9 (solute carrier family 30 member 9)
- SOAT1 (sterol O-acyltransferase 1)
- SPCS2 (signal peptidase complex subunit 2)
- TNFSF9 (TNF superfamily member 9)
- TSPAN6 (tetraspanin 6)
- WASHC5 (WASH complex subunit 5)
